Transcription factor: FOSB (FosB proto-oncogene, AP-1 transcription factor subunit)
Species: Homo sapiens
Database: ChEA3 tissue library, osteoblast
Content: genes co-expressed with the factor in samples of this tissue

Co-expressed genes (300):
EREG, KB-1410C5.1, LIF, AC016831.5, AK4P6, OR4P1P, RP11-1094M14.1, RP11-266I3.8, RP11-3J11.1, RP11-497J7.1, RP11-640A1.4, RPL39P33, BRIX1P1, KRTAP4-2, PSKH2, RP11-21G20.4, HSPA6, KRT8P23, KRTAP9-12P, HSPA7, HSPA1A, RP11-410C4.1, CTD-2515C13.1, RP11-349G13.2, NDUFAF4P2,
SSU72P6, RP11-343B22.2, AC009313.2, OPN1MW2, RPL7P53, DUTP5, RPL7L1P12, DNAJA4, RP11-160C18.4, AC002075.3, AC017104.4, LL0YNC03-29C1.1, RP11-513D4.3, MRPL42P2, GPR68, RPS3AP15, IL1RN, ARC, TSC22D1, RPL21P13, CTC-260E6.2, RP5-1099C19.2, CFHR2, FGFR3P1, SLC16A6,
TPSP2, AC055876.1, BMP2, KRTAP13-2, CTRB2, AC114814.2, RP1-49C23.1, CCL20, RP11-29O6.2, RP11-432B6.1, PPP1R15A, PRSS22, RP11-973N13.5, CSGALNACT2, GPR15, HCG4P8, CTB-161J7.1, HSPA1B, SRXN1, AJAP1, SLC25A15P4, SMOX, PIK3R6, PTGS2, C2CD2,
LLNLF-173C4.2, DNAJB1, C8orf74, IL38, GADD45G, XCR1, SPRY2, CYMP, MMP12, NUMB, SLC26A9, AKR1C1, RP11-278C7.2, EEF1A1P39, JARID2, MTATP8P2, LARP7P2, FOXJ1, RDH8, IL36R, SLC25A6P4, ITPRIP, SLC46A2, CCDC70, IGFBP1,
LORICRIN, RP11-569G9.7, GPR84, FTHL18P, KLHL21, AC093166.4, HSPH1, RP11-787D11.1, THBD, CCR1, OR5AU1, FRG2FP, RXFP1, RP11-146F11.4, ODF1, CXCL8, RP5-836E8.1, UBC, RP11-1K3.1, AKR1B10, SPINK4, ADCY8, KCNF1, RP13-346H10.2, KB-1125A3.10,
CH507-152C13.3, AC009014.3, MRPL22P1, CNNM4, CTSL, RGS16, SLC26A3, GJA8, FGF6, CTA-85E5.6, GDNF, GSC2, RPL23AP77, UBN1, ATF1P1, RP11-788A1.1, DUSP6, CTB-79E8.3, RP1-138B7.4, SALL4P5, WNT5A, HSPA8P6, DRC5, AP001425.14, PRKCG,
UBA52P7, RP3-522D1.2, C11orf96, RP11-98D18.7, RP5-1115A15.2, OR6B1, EGLN3, AC073621.2, NAMPT, RND3, RP11-65B7.2, C9orf72, RP11-488L18.1, PITPNC1, CH507-9B2.2, ZCCHC2, RP11-684B2.3, CTD-2224J9.4, TEX55, RP11-295P22.4, SEMA4C, DRGX, TMEM95, C6orf62, MCL1,
NR0B1, NANOGP4, CTD-2195M15.1, EGR4, CCL1, PHLDA1, RPL7P24, RP11-432M8.8, RASD1, AC007899.3, RP11-11A9.1, AC010677.5, SPON1, C22orf42, PPIL1P1, SPMIP3, RMC1, FOXA1, ZFAND5, HIGD1AP8, ABTB3, BAG3, RP11-536C10.1, PSMA6P3, RP11-644F5.15,
SLC3A2, BTNL2, RNF6, NRBP1, GCSHP3, ANXA10, PPIAP24, CH507-9B2.1, RPS7P12, USP32P1, RP11-133N21.12, OSGIN1, TTLL10, TSLP, CLCF1, CSRNP2, COX6A1P3, MARK3, ZXDC, WAC, CD2, PRDM4, RPS26P3, RTL6, SPINK1,
HSD3B2, RP4-725G10.4, RP11-113K21.3, ZNF317, CTRB1, KDM4E, CYB561D1, CHORDC1, NXF5, C1QL2, RP11-324H7.1, PSMD7P1, RP11-1053O12.1, BRD2, RASSF8, AMMECR1L, NKAPL, AC064853.3, PITRM1, PPTC7, RP11-382N13.1, RP11-322A17.1, BICD1P1, P2RY8, NMB,
AC073465.2, FZD8, SYT4, BTN2A1, AC115115.4, RP11-219A15.1, RP11-420K14.9, CDK5RAP2, ASCL1, RP11-1084J3.3, IGLV1-51, SAGE4P, CH17-333M13.1, RP11-451O18.1, RP11-180P8.5, CDC42P6, CTD-2207L17.1, GCSHP1, PTP4A1P4, FOXQ1, RP3-399J4.2, RP11-751L19.1, BCL11B, SLC35G2, RP11-92C4.4,
MAFG, RBAK, KRTAP21-2, KRT39, RP11-415D17.1, ANKH, LINC03041, ACP3, RP11-170L3.4, LRRC73, PDPN, RPS29P22, GALR2, SPATA31E1, CTD-2160D9.1, PNMA1, AC004062.2, NDUFB10P2, RP11-427P5.3, RP5-850E9.3, GPHB5, AC006026.1, PREX1, RP11-561N12.5, CTSLP8
